# GARP complex binding

Organism: Mus musculus
Source: Gene Ontology annotations
Aspect: molecular function
Evidence codes: IEA electronic annotation; ISO sequence orthology

Binding to a GARP complex.

Genes annotated directly (1):
- Bltp3b (bridge-like lipid transfer protein family member 3B): enables, IEA; ISO

Identifier: GO:0062069
Parent terms: is a protein-containing complex binding
